Organism: Homo sapiens
Source: TFLink, small- and large-scale evidence (part 1 of 2)

Targets (6465):
ANKRD36 LDLRAD4 SEMA4D ZNF264 PKN3 FLII EWSR1 L3HYPDH P3H4 RGR COX17 L3MBTL1 ZNF174 MIOS ZNF227 UBL4A XPO1 HSPA4L ARG2 MSH4 EPHA2 KCNIP2 VRK1 MCM7 PRKG2
MARVELD3 DDX11 ZNF490 GGPS1 SLC25A21 MYG1 SUPT4H1 MTURN PSMD7 SON DMWD ZNF484 SIRT7 DOCK6 RRM2 CHIC2 DNASE1L1 CBX8 SAMD15 THAP12 LNX2 RGL1 TRIR SMC6 LRWD1
SLC38A10 RABEP1 UGCG SDHB NCAPH2 TAP2 MORF4L1 ADGRG5 GALR3 ANKZF1 ADK PARP9 GPR75 KAT14 TNNI3K MUTYH CHKA UHMK1 MED9 ARHGAP27 PPP1R3E CHERP DDX19B PPP3R1 PECR
SP2 SRRD RCHY1 IRGQ REXO2 C10orf143 ERI1 GINS1 RETSAT CMYA5 NDUFA7 SHF RBM22 GSTO1 KCTD15 CDPF1 POLD1 GJB1 AKAP5 SLC45A2 MT-ND4 GGNBP2 TRAPPC14 PEX10 CELF1
DIDO1 CLTC FAM86B1 EXOC6 TOB1 ALAS1 ERBB3 ITGB5 LRRC43 METTL9 KLHL36 ESPN WDR45 BOLA2 RFFL SLC2A14 CAMK2N1 MYH9 CALCOCO2 CPLX2 TMEM245 ARMC6 ARHGAP39 PLTP ZNF414
PNPLA6 STAMBP RAPGEF1 CCDC15 MED26 LIPT2 ST7L NECAP1 MICU3 DGKI CDC73 PRKCA SPTAN1 ASAH1 SRC GJC1 CD276 UBE2J1 WDR89 ZNF768 NR1H3 AUP1 STX6 GEMIN6 PTBP1
HYCC2 PPFIA4 DNAJB4 PTPRCAP CXCL12 NUDT9 ECSIT NID1 SPINDOC ARL6IP4 KMT2D GTF3A NUDT6 CNN2 SPMIP1 PPIG SERPINH1 KCNC3 FKBP1A RBIS NIPSNAP3B METTL13 OAZ1 ZSWIM7 ZNF580
NFAT5 CHADL PHF5A ANP32E METAP1 MAP1LC3B TRNT1 CPT1B VILL ZSCAN16 ZMYND15 IGF2BP2 CHCHD7 DSN1 ARFGAP3 DBNDD1 SLIRP MTG2 CCDC148 NAB2 MTPN PPP2R2A VAMP7 DYNLL1 IGF2BP3
PRPF4 PPL KHDC4 PSTK NUDT8 TBP NCKIPSD YY1 FBXL12 TIMMDC1 SLC35A2 TPCN2 HFE TMEM191B HGS CTBP2 ACTR2 CCNJ VPS9D1 TOMM40 PPM1D TEAD4 GGT1 BOP1 EPS15L1
TRMT1 ARHGEF16 AANAT LRRC41 PARD6B CBX3 TBC1D19 ENGASE PIK3CD PRAF2 CDIPT MAPK15 EREG APBB1 RCOR1 DLEU7 NDUFA2 TUBB2A SKP1 IL4I1 COL2A1 AKAP10 MPST ZNF664 YTHDF3
THOC5 MAPK8IP3 PAK4 ARMH1 LONP1 LNPK SARS2 ANLN GRIN2C CCNC MSL3 HOXB13 TEPSIN ERO1B MDH2 HIF1A ZNF267 RMND5B EOGT RPS27L CLPB BCL6 ATP1B3 AREG HES4
ZNF92 CTHRC1 GANAB TST RPL37 CPSF3 CPSF7 HADHB TRIM37 MECR THEM4 CCNQ KLHDC8B ZNF408 GGT7 DOK3 ATP8B3 ENDOV SNX16 ORC3 SRRM2 CD46 TBL1XR1 PALS2 SNRPA
WDHD1 ATP5PF SH3TC1 ITPRID2 PRMT1 ITPK1 RCC1 PIEZO2 EMG1 GLB1 CNOT6L HUS1 BRIX1 KATNAL2 NARS2 KNSTRN ACAD10 SPCS2 BCAM TRUB1 COX7A2L GNPTAB MRPL33 GET3 COL27A1
IRAK1BP1 CHML AMZ2 ZNF596 MACIR ZNF606 SPEN NDUFS3 PTH1R CCDC134 DDX42 NPR1 EPHX1 ADSS1 ACTN4 TJP1 RET TTC31 TEAD3 CHGB SMARCAD1 ZNF394 PLXNB1 CTBP1 DPP9
TNFRSF1B CLU MDP1 CCNE1 RPIA MRFAP1 TCF7 CCDC194 DISP2 SPON2 CADPS2 DENND4B RAD17 SAPCD1 C2orf92 ZNF425 NT5DC3 CHFR XRCC6 HYOU1 EFCAB14 DGKQ YBEY OAS3 TLCD2
GP1BB ZMYND12 KCNQ2 NDUFAF7 ROCK2 SYNCRIP CYB5A PMP22 BANP C2orf76 CHD1 FITM1 HADH SATB2 SDE2 ZNF143 CHID1 TRIM41 ERBIN TFEB TAF1C KMT2B SLC15A4 BBS1 NEIL1
PWP1 GPC2 PRMT2 OFD1 MAN2C1 PPHLN1 BAP18 ZNF687 ELAVL1 LRRC23 MFSD11 PDXDC1 DDX23 CDR2 CALHM6 GPHRA ARPIN-AP3S2 BACH1 SUGCT PDS5B RRP36 MIDN TMEM69 LGALS8 GLS2
MSMP LTBP3 OMA1 TXNRD2 PDAP1 TAPBP TDP1 PROZ LSM14A HIBCH GPAA1 CD2BP2 PRKAB2 NPC1 PPP2R1A ATF1 PDCD2L MLLT6 ZBTB5 CDKN2AIP DNASE1L2 FRMD1 MIB2 ZNF354B KLK8
AGPS VEGFB FAM120A SNX5 CETN1 SDCCAG8 BRWD1 AK5 TWNK CAP1 SMARCA5 NIN PCBP2 AIRIM HAGH LYRM4 SCARF1 PRKAA1 SAT2 TLK1 PTPN4 RAC1 UBA52 MAPK8 YEATS4
SMS CANT1 MSRA XRCC3 ABCF3 MED27 VSNL1 LYRM1 ADPRM SRSF7 PIM3 PSD3 DLD ENC1 CDIP1 VRK2 SEC13 DNAH2 MRPL45 TIRAP SUDS3 GTF3C1 EXOSC9 SAE1 SEC23IP
RSL24D1 RPL26 HNF4G FBRSL1 DCTD ZNF526 CKLF-CMTM1 MCRS1 SYBU PRADC1 KCTD11 FBXW2 FAM174B MAPK3 TMEM127 PINX1 PIGW RAE1 MRPS21 CAPN7 RBL2 GPX3 URI1 EPHA1 PDCD6
PPIF ZNF219 TCERG1 PLEKHG5 RABL2B HOMER1 RPL28 SEMA6B HBS1L ZNF775 NUMA1 SKP2 PRRT3 PTGES3 TERB1 ATF6B PLK3 RAN ZNF675 ERFL U2AF1L4 EPOR ZNF740 UBAP2L SENP3
TTC4 WWP1 PDZD8 FAM171A1 REPIN1 HDDC2 ADGRG6 CXCL16 LIME1 SERGEF LY86 CCND1 B4GALT6 PAQR6 SYNRG MAP2K2 PRCP BCAT2 SORL1 PRDM11 TIMM29 FRAT1 MBNL1 ITGAE INTS3
MPHOSPH9 MRPL47 CALD1 TOE1 RAB5C TPM4 RNF32 ZNF12 ZBTB7B NKRF CNGA1 PIGT CACNA1D NOXA1 TAF4 FCHSD2 POFUT2 SSH2 AMT FAM86C1P TOP6BL WTIP CORO2A ALG5 ZDHHC16
COL18A1 PMM1 LNPEP DCAF6 MYCL ATG5 PRPF40A SMOX DAGLB CAMLG PHYH TAB1 MLXIPL TET1 SH2D3C GPLD1 PLXNA3 XTBD1 B3GNT8 RFWD3 C1GALT1C1 CARD10 MRPS15 MRI1 D2HGDH
FAS MACROD1 PJA2 ARID4B UBAP1 HPF1 SUPT16H ERMAP DHX33 ALG6 CCT5 DRG2 UBE2M IKBKG IRS1 SPHK2 SPC25 TMEM14A HMGB1 ZNF469 ARHGEF1 LAD1 CDKN2A ANK3 RBM27
RPL32 CADM4 TMEM178B GFOD1 C4orf33 C1orf56 APLF FGL1 OBSL1 AK9 APOC4 ZNF77 YIPF7 SPTBN1 ARPIN RBM25 UBE2N THRB PXK ZNF121 KAZALD1 SLC2A4RG NUCLEOLIN HSPA9 ATL1
SH3BGRL2 ZNF584 B4GAT1 GJD3 MIDEAS SLC2A8 NANP RFX1 CCDC3 F2 TOP2A NUFIP2 IMPA2 PTGFRN AP1S3 EXOG ANGPTL8 GLG1 SDR39U1 PRELID2 ARHGEF17 NDUFB4 ADAMTSL5 ANGPTL6 USP8
ATP6V0C SMAD2 MTIF3 U2SURP PHB2 RNF115 RALY MAGIX IL6ST ZC3H6 EPS8L2 SCARB2 MYNN TBC1D7 RWDD3 U2AF2 RAP1GAP EFEMP2 LAMA5 RPL19 TRIO SENP1 KRTCAP3 HMBS UBA1
MED28 RBFOX2 LCK CEACAM16 SACK1E LSM7 DHX40 RUSC1 NOL3 FAM20C ANKRD10 GNPAT TRAK1 SESTD1 GSC2 EP300 NUP37 ZC3H15 TRIM52 ATF3 NFE2L1 CXXC1 HERC1 RASSF5 NKX3-2
POLR3B RPL41 CFAP298 AURKB C2orf68 NRIP3 DNAH14 RPS10-NUDT3 GRWD1 SYPL1 GPAT4 MTHFD1 CA5A ABCC4 CA9 NUDC TSSC4 KRAS VWCE SNAP23 SIX4 KCNH3 C7orf25 SHANK2 DENND3
TANGO6 TMEM263 FOXP1 BRD9 RPUSD3 FOSB C6orf136 C14orf119 UBE2D3 TRMT44 FAM228B MAK CDC50A BEND3 PYGO2 RPL36AL PTCD1 PSMA5 TEX261 ZFAND2A CAGE1 PRORP TEX54 SMG1 MXI1
MT2A QARS1 FAF1 HSBP1 JUP ZFAT SLCO4A1 TTPAL DEK UBE2F ZMYM3 MNT NSMCE2 ZNF107 URGCP-MRPS24 TEX30 TMEM232 SH3BP4 SP5 MAPK1 NUDCD3 MXD4 SLC36A1 H2BC12 HK2
CACUL1 TMEM167A FAM133B TSLIG1 FXYD1 AKT2 ADCK2 TASOR2 MFAP3 DVL3 DLX4 ABCC3 TMEM191C PREPL MAP4K4 CRTC2 GADD45A C19orf53 FAM184A CMTM3 KIF9 TMEM268 NREP DYNC1I2 SEC16A
POU2F1 ZSCAN9 PON3 BAZ2B TCEANC MYO18A ZNF592 CSRP2 PAAF1 SHROOM1 ARB2A TMEM63B MAP4 ORC2 CROCC PROKR1 ACSF2 CSAD PRPF19 RHBDD2 DUSP22 ARMCX3 ATP6V1D TMF1 MOCS2
FOXK2 WDR37 C8orf76 MRPS5 COPA UBE2S PUM2 CD58 MTF2 ALKBH7 SMYD2 CELSR1 CTDSP1 GUCD1 ZNF211 SNX8 BAIAP2L2 TJAP1 SUSD3 PIF1 ZFHX3 AAR2 ANXA2R ETHE1 DBNL
GSAP SCARF2 MIX23 MAP3K4 PLEKHH3 SOD1 RPS9 XRCC4 CARNMT1 TULP3 EPC1 ARHGEF12 ANKFY1 GSDMD MTR MSI1 MCM2 MRPL9 KDM4D GLRB TARBP1 LRSAM1 HCCS FBXO21 ICAM4
SHB ITGB4 MED16 DLG5 RSRP1 WSB2 DUS3L LSM2 QTRT1 ARF5 UNC5B HARBI1 PIDD1 ME2 DKK1 TEX2 RPRD2 CTPS2 CYB5D1 CD164 GSE1 RIOX2 EIF3J CDC25C LYSET
MTMR10 EEF2K RPL37A MOGAT1 PIKFYVE RSRC1 CFLAR KRT23 ZNF660 RUFY1 KIF1B GMDS ZFYVE21 SERPINI1 C1orf198 SNX10 S100A10 GNB1L NRIP1 H2AZ1 SLC35A3 DNAJB11 CYP24A1 CKLF SHOC2
SNAPC2 ZNF653 ATP6V0B ERCC3 KAT6B EXOSC6 GALT BORCS7 PAM16 CELF3 TRAPPC6A BAX EIF4G1 GIT2 CEP95 SEL1L2 CD24 AFDN IRF3 WDR26 CPVL CWC25 NEK6 CENPBD1P SRSF6
TNRC6B ELK1 PLGRKT TRIM71 MPPE1 FANCD2OS PEX2 ABHD17B MC1R TGS1 CIAO2B ZNF628 NDE1 POC1B NOL4L SRSF8 SUCLG1 CUL4B GFI1 B9D2 LOC440313 KPTN H2AC20 WIZ FRY
PFAS GABARAPL2 BBS2 BCL2L1 GVQW3 CBFB SIN3A STXBP1 SPRY1 NTMT1 STKLD1 NOL11 WDR12 TMEM223 TMEM41A MYCBPAP TULP4 LRRC46 FTO APLP1 TRAP1 PSMD8 YTHDC1 VIPAS39 PAF1
LRRC28 C3orf62 INSIG2 PPP1R3C TRAPPC2B SHMT2 PNPLA8 NDUFA13 CCDC14 DNAJB2 FGFR3 ZSCAN12 FAM47E ARFIP2 ETFB APOC2 NPM2 GSTZ1 HLA-DMA BMF MVD LLGL2 MTERF3 ANKRD11 SLIRP-OT1
MED14 USP21 GLI4 IFT38 RAB27B GPR83 ERRFI1 KIF7 CDC42EP4 ZFP62 MEAF6 MISFA DOK4 YAF2 TOP3A UBE2Z FBXO38 PEPD UMPS EEF1D FAM162A COA3 CDC20 PARK7 APC
MAD1L1 PPP1R37 SH3YL1 PLEKHA7 ATXN2 SNX25 KCNJ14 GRPEL2 PTER TOR3A LIN7C AHSA1 TOR1AIP2 RPS6KA1 COXFA4L3 MAF NACA EMC3 RPP38 PAWR SNRPA1 BOLA3 G6PD RCC2 PNO1
MIEN1 ARL6IP6 RBBP6 NUBPL PPIA SEC63 UBTD1 PPP5C NOLC1 CLN3 TMEM101 SNX17 POLR1A NEIL3 CDS2 FBXL5 PRELID1 KIF1C ASAP1 SMARCD3 GRB2 CPEB3 RPS21 ERGIC1 AMIGO3
SPATA6L CANX MRPL57 C2 AIF1L NUP160 NELFCD EP400P1 SLC46A1 TOR1B GTF2I SMIM15 ASS1 SLC29A1 MCM10 NR5A2 NUDT17 DCUN1D5 LPAR6 CEP170 NR3C2 ABCC1 C2CD2L SURF6 ZNF518A
DDAH2 MIEF1 TBL2 FNBP1 ALG10 USP33 ELK4 TUT4 PARPBP ATG14 TIMM17B TPK1 CLK4 JADE1 HERPUD2 FAM161A CDK2AP2 ARL13B ZFP91 ICAM5 TJP3 MRPS7 LPIN2 DRC10 ILF3
DNAJA2 PIGC C21orf58 MBD5 CNTNAP2 ACOX1 TRIP12 C3orf38 WASHC2A FOXJ3 FZR1 GNAT2 NGEF CPT2 PITPNM1 SEC24C DSE TEX14 CCDC157 NAA35 COQ9 CFAP119 YJU2B MXD3 TESC
WDR77 WWC3 TRIM65 RBM4 TRAPPC3 TKFC RAB35 OCEL1 TRIM44 GTPBP3 MOCOS ALG12 WDR25 HSP90AB1 STMP1 CEBPZ INHBE TMEM50B PPP1CB ID3 TENT5A MAP4K2 TIMM8A DNAH1 INPP5D
TEN1 EBNA1BP2 CRIPT RWDD1 TUBGCP3 SLC7A7 MXD1 ACSL4 ZNF570 ZNF404 RNASE4 SNX6 SETD6 NHSL3 VGLL4 NPRL3 COMMD2 PHLDA1 ZMPSTE24 QRICH1 TXNDC9 PCGF5 ZNF461 SUCO ZC3H11A
GCHFR PPME1 SMARCE1 ALDOC RNF4 MYO9B TMEM243 MRPL40 NEU1 WDR31 GEMIN7 NDUFV1 THOP1 RAB23 SH3BP5 DPYSL2 GIPR TMEM91 TNK1 SLC39A11 CNPY2 NELFE OSBPL9 LHFPL2 ECHDC2
DNAJC4 SAP130 DTX3L BOLA1 ARHGEF10L RNF25 C1QBP INPP4A MINK1 RELN SIRT5 PGM2 HSPB6 SIDT2 AQP11 NRCAM S100A1 FAM187A VSIG10 FBXO42 LRFN5 ARVCF BBS5 CXXC5 NPLOC4
ANPEP PCCB ACBD7 HNRNPUL2 TBX6 KDELR1 TRIM27 CLN8 GOSR1 SCAF11 CLIP2 MICALL2 PNRC1 UBE2V1 ATOX1 TBC1D17 DNAH11 CUL9 LAMC1 GRK2 EXTL3 NDRG1 PTK2 PLPP3 PLLP
BAHD1 TLE1 PSTPIP1 IMPDH1 CPNE2 SLC35F6 HNRNPLL GLT8D1 HAS3 AKR1A1 MMP17 CHCHD1 PPP2R5A CCDC91 ZSWIM9 YBX2 PPP1R15A DCLRE1A DNASE1 SSH1 GRAMD1A C16orf95 PACRGL BRD4 SPRYD3
SNAP29 CTSC EPDR1 MAP4K3 SAXO6 EFNA4 PLCG1 RPL6 RBCK1 SKIC8 GPAM SLC12A6 ETNK1 IPO7 ETV4 ANKRD28 IFT140 NFIL3 NKD1 CMTM1 CNOT10 ABCF1 ZNF701 POLR2A AHNAK
NEK5 MYH10 BICD1 THOC2 UQCC4 MEF2B CHMP4A TBK1 EPS8L1 LTB4R ZNF783 ZNF343 STIM2 PPP1R18 HEY1 FOXRED1 SELENOO SLC5A11 MTDH SUGP2 JPT2 RBP5 TNFSF14 AFF1 ALG13
INTS10 QDPR DAB1 DMD IQCK MRPS26 POMT1 CCDC47 UTP23 TIGD5 SRSF10 L3MBTL4 ABCC10 XBP1 MCEE FLCN TEKTIP1 ZNF444 PANK2 CFAP52 SMARCA4 MDM2 NME2 NOC2L MGST1
PKMYT1 PTP4A3 MRPL39 ARHGEF39 SCD ERICH1 ANP32B BAIAP2L1 CIRSR BMP2K UFL1 AK3 KATNB1 ZNF614 BAHCC1 PARL TRPV1 EXT1 DNAJC25-GNG10 BRD2 EHMT1 ZC3H7A SOX13 PPFIA1 RMDN1
STK25 SLC50A1 BRCA2 ZNRF1 EIF2D MED29 TREX1 DBNDD2 CDH2 RUNX1 SQLE ACKR2 CAT ZNF202 ARF3 ANKS1A ELMO3 ZNF706 PHKB RPL26L1 OPA3 ZNF473 CAST TXLNA TBC1D14
CITED2 RNF167 ECI1 AMDHD1 ZNF436 ZNF814 ATP10A ARHGAP21 LCMT1 AP3M1 DYRK4 HLA-DPA1 RPF2 SPIN1 MED20 LAMP1 ANTKMT AP1M1 ZDHHC14 RNF170 CIDEB ASB7 GET1 GPX1 DYNC1LI1
AGL ADAR CDK7 GDF9 METTL5 BIRC6 KHDRBS1 ACIN1 HES6 NXPE3 SREBF1 NUP62 KCTD9 PRODH2 GDF15 MCMBP MCRIP2 SLC17A3 ATP6V0A1 RIMOC1 INTS11 SRCIN1 ALDH7A1 TMEM168 MRPL38
MRS2 IL5RA PLPP5 GAK NPAS2 TMC4 YIPF2 EIF5 GRIP1 COL9A3 PGF DDHD2 RNF149 PMM2 MTMR14 CHRNA2 EAF1 NFIB TMED5 SPAG4 KMT5B OTUB1 VAV2 TEAD1 OSBPL1A
CENPL AAMP RAD50 PPP1R13L RABEP2 FLAD1 NEDD4L CDHR5 WDR97 DENND6A CABLES1 DLL1 INAFM1 HSDL2 RDH10 FTCDNL1 GATM ZBTB43 STK16 CIBAR1 DPH5 ATXN7L1 APPBP2 CNIH3 SMCHD1
BRF1 BANK1 RNF126 ZNF511-PRAP1 FERMT2 ZNF688 ARID4A CIRBP EIF3F RAB37 CSNK1A1 RHOBTB3 HTT VCP GFPT1 KLHL22 NAGLU ANKRD23 IFFO1 ACTB APAF1 MMP14 EXOSC4 HPS5 ZZZ3
MIF4GD MIOX MZT2A SFXN5 KIF3A RRP7A SOS2 SULF2 FSAF1 CDK11B SORBS3 PLXNC1 ADD1 UNKL NAPRT FNTB CLASRP ADNP ZNF524 MTRF1L MAP3K3 WNK2 FMNL1 GDI1 IQGAP2
H4C1 TSR1 RELA CAMK2G GTPBP2 RELT PLOD1 HPCAL1 CLPTM1L ZNF235 CACNA2D4 ATP6V1H RPL18 SCG5 XXYLT1 PYCR3 ACY1 UBE3A SPAG7 TTBK2 CREBL2 GAR1 RNF215 SAP30L UBE2B
ARPC5L DENND4C TLE3 SETD2 KCTD13 HSPB1 ALDH3A2 GRAMD2B FAM168A BRI3 SPATA20 TPP2 HACD3 HHAT CCDC83 PGGHG ABLIM3 SCGB2B2 DPH7 POP5 ZNF428 OSBP2 DTNB DNAJB12 EPCAM
SNX7 POLG POLR2C ATR WDR24 CXADR RAI1 UBA5 B4GALT5 DUSP16 AKAP19 ZNF582 ASL CLASP2 MVP REX1BD KLF10 HSD3B7 SPART VPS11 CARHSP1 CAMSAP2 MCL1 PTK6 PIAS3
SNF8 KLHDC3 FUS TNFRSF12A MCPH1 OPTN TMEM131 SVIL TMEM134 SHC1 RBM14 FASN MSL2 SAP30 COA6 METAP1D RPLP2 SCN1B WASHC5 CAPRIN2 HEXIM2 PKN1 CCNG1 FHIP2B ZAR1L
FDX2 RIOK1 FBXO39 RRP9 SMNDC1 RPS18 MFSD1 USP38 INAVA DNAJB14 LYPLA2 INTS8 CERK TTYH1 ING1 RPL27A MTHFS KLHDC8A ATF7-NPFF RNF207 ZCCHC9 BAG3 DHFR FZD8 VAMP3
PRPF8 YIPF1 MPHOSPH6 FBXO30 SOCS7 DDR1 CUL5 PXDC1 ATF7IP2 MPND ASCC1 CSF3R GTF3C6 PDK2 NNAT DDX5 SLC1A5 C5orf15 TFR2 HDHD3 ZFAND3 POLR2M PCK2 ANKRD16 HLCS
ANGEL1 USP14 PTP4A1 HIRIP3 TNS3 NSA2 TNFAIP8 ZFY TMBIM4 ZNF555 KLHL18 DCDC2 C2orf42 BLOC1S3 TRMU DLEU1 MRPL28 ANKRD37 RNPEPL1 TOB2 CYB561D1 STAU2 PDCD5 C15orf61 ZCCHC17
STK40 PODXL USP25 RAB1B COPB1 NUP88 BUD13 MAPK14 ZMYM4 PSMG2 ZNF426 TP53INP1 FIP1L1 SWT1 KLHDC9 CLDN7 UBE2I MROH1 RAD52 FBXL20 CDKL3 COMT AKR7A2 PABPC1L APTX
ALG14 EIF1 FGF11 ZNF852 TMEM126A PHF8 WASF2 TECR AP3S2 CKAP5 TARDBP GCAT MYO5A DMPK CYTH3 SKIC2 TYSND1 JAG1 ZNF846 DNAJB6 POU2F2 PTPN11 RNF38 CCDC117 SRP19
ZYG11B CWC15 SOX9 BORCS8 PLEC RETREG2 ATP5PD LARP1B GATA6 SAT1 PAXBP1 ZDHHC6 TMEM237 UNC5CL KGD4 B4GALT2 IFI30 HIRA SLC25A36 KCTD2 G3BP1 PCNX2 SMAD5 C2orf72 OXLD1
WBP4 PPP2R5C ZNF207 PHF10 KBTBD2 DHRS12 PILRA GNB3 IFFO2 SCAMP3 LRRC45 TANC1 TMEM18 MATCAP2 SUB1 RBPJ FAM193B TMEM144 SP3 DHX36 CLDN6 KMT5A HMG20A TMEM135 ACTR3C
BBX UHRF2 CHP1 CMSS1 DHRS13 OCRL MBD6 GNAI3 CDKN2B PSMC3 SEC62 WIPI1 EPC2 KDSR SLC9A1 KXD1 NARS1 VCF1 GAPVD1 IL18R1 ADGRA3 PPP2R3B IGF2R ANKRD36B SLC10A7
SNX24 H2BC14 FAM229B SNX12 EXOC5 GTPBP1 DEAF1 CD63 PHF11 RNPEP RPL22 KIFBP TM2D2 ENTPD8 ABAT TMPRSS6 TFAP2B RPS6KA2 ALDH9A1 CAPN12 ZPR1 GALE NDUFAF1 CFAP57 ANKRA2
PYM1 ERCC6L2 ZBTB12 ZFP69B TP53 COPS7A VPS16 AAMDC TMEM177 HAUS7 PTPRD RAB9A FTCD C11orf96 S100A16 LDB1 SSR3 STARD3 METTL6 ITGA2 JUND PLEKHJ1 PCID2 CPPED1 ATP5MG
CAMTA2 ATE1 PLEKHB1 PRKAG3 CLEC16A ERP44 HMGA2 DTWD1 RRP12 WDR81 ZBED6 CHST10 ZBTB17 AGAP3 CHMP5 FOXN3 STRN PGAP2 XPA TXLNG QRICH2 FN3KRP ABHD11 ANAPC16 DUSP3
VAC14 COIL NDUFB1 GK3 ALYREF LETMD1 COXFA4 KIF25 MKNK1 RRP1B WDR1 ZNF385C RBM48 PLD2 SLC5A3 ZC4H2 NYAP1 EIF4A3 MIMS2 TMTC3 HNRNPK MZF1 PRIMPOL FAM199X LTBP1
IPMK STAR SURF4 UNC50 PHLDB1 CDC45 DDB1 LRRC37B MEX3C TMEM187 ZNF839 ZNF563 SH2B1 OGFRL1 RTL10 RNF6 SF1 TMEM120A ANKRD54 FANCA DDX18 C1orf167 XPOT SGMS1 RAB12
RMI1 APIP CKS2 PIGG ZNF395 RAP1GDS1 ATP5F1A CYREN CMBL TP53AIP1 ELOB GCNA ABHD3 HEATR5A RHOF TRIM62 GLYCTK UBTF LRR1 UROC1 CSNK1D RCBTB2 IMPDH2 RRBP1 PTPN2
GATC PROS1 GRHPR TRABD2B IQANK1 STARD7 PLK2 COX7C CNOT12 FNIP1 TAF6L RNFT2 SCFD1 GAB1 WDR41 ULK1 TMEM169 TSC2 FANCD2 ARF1 SPOP RAB30 ELP5 B3GAT3 LCN10
SPIN4 TXNDC17 RTN4RL2 HSD11B2 HEXA WDR11 KDM5C PMPCA RANBP9 MAGED1 ADCY7 COG3 TNFRSF19 VWA8 PEF1 SIL1 ZBTB48 SHC2 NICN1 CEP55 TRIM8 CRIPTO ATP5F1B CDNF LUZP1
DEPDC4 POLR3D PPFIBP1 ZMYND10 SNRNP40 HMCN1 CHD2 EEF1E1 ADHFE1 FAN1 LRRC37A3 PWWP3A PHKA1 GPR35 SNAPIN PHYKPL RECQL YKT6 MORN4 TTYH3 WIPI2 MTCL1 VPS52 TP53BP2 MATCAP1
ANKHD1 PPP4R1 CWF19L2 SETBP1 TEX38 FAM222B TAOK2 SUMF2 CNP SEPTIN10 PRKD3 GTF2E2 USP7 INTS6 FUBP1 COQ7 CNIH2 ATRIP VOPP1 MAN1A1 B3GALT4 OGFR FH PLCXD1 CHEK2
PPP6R1 SGCE CEP120 NCEH1 TPM1 TTC39A CYP2D6 C21orf91 C1QTNF1 AMMECR1L SLC25A24 PPP4R3A IBTK TMEM259 PIN1 C3orf86P MARVELD2 NXF1 STX1B FTH1 KANSL1 S100A13 RWDD2A SLC2A11 GOLIM4
FBRS COMMD3 NDUFB5 PRKCZ ZSCAN26 SH3GLB1 WTAP MRPL36 SPATS2 TAF9 MAN2A2 KCTD16 CMC2 TTC23 TINAGL1 PRKD2 AMPD3 SLC15A3 TMEM175 HLX SYAP1 AQP4 ZNF576 BLTP2 KLF13
KCNJ10 VCPKMT TTC38 IDH1 C19orf38 DGKD PIGP SCAF1 TSFM MGME1 CFL2 NTAQ1 MAPKAPK5 FA2H PCSK7 RPL5 CDYL HIPK3 EDEM1 HRAS RNF8 DNTTIP2 GSPT1 ZNF148 ZEB1
PITX3 AAAS TYMS PQBP1 STAP2 CTCFL ARFGAP1 SIRPA SWSAP1 RPS6KB1 HSPE1 ATL3 CORO1A C19orf44 NRL PNPLA3 TMCO6 BLCAP ERCC6L IGF1R SPIRE1 SRPRB MDH1 EMC7 TYK2
ATL2 BKGD TOX3 DCAF17 ZNF19 DUSP11 PLOD3 STXBP6 PTPN21 PSMD12 CLIP3 RAPH1 GRPEL1 TRIM46 DONSON DUSP14 CCDC90B PKD2 ERO1A SAMD13 LRCH4 ABTB1 SOX15 MPC2 PIAS4
LIMD1 BCL2L11 DEDD ABCC11 STPG4 TMEM267 PPIB COX10 TMEM231 WAPL ARL15 INTS1 CHTF18 CARD9 TRIM47 VKORC1L1 FBXL9P CISD1 SYCE1L CYP4F8 ATRN EDRF1 TOGARAM2 MEIS1 LZTR1
NKTR NKAPD1 UBC SGSM2 DPH2 SLC25A13 TZMP1 CLDND2 SPACA6 ASGR1 SCLT1 CMPK2 AGO3 SENP8 KCNT1 LUC7L CLOCK ZNF496 BTBD2 TGFBR3L NOS3 SLC44A2 B3GALT6 UGDH EXOC3L4
BRD1 TMPO PDLIM2 IMPACT LSMEM2 RMDN2 FAM53C RPS3 SDF4 ORMDL3 SELENOW MAGI2 C1orf53 NCBP2AS2 PPARA ZBTB10 SBK3 STMN1 ZDHHC9 NDUFB11 ARHGAP22 CTNNA1 TFIP11 CC2D1B UBAC1
MAMSTR NME4 DCK ZFP37 TWF1 ZNF565 PRPF38B MASTL SMAD7 TBCCD1 ANKRD12 SUGP1 MGA ZFAND5 KLHL20 EIF5A NRBP1 DDI2 NONO ACTR3 NEK4 NAALADL1 PSMD5 PDIA5 H2AC14
FAM222A ERICH3 NDUFB9 TCOF1 SLC25A35 IRF9 MICU1 H3-3A THAP6 C22orf23 ULK4 EI24 HYAL2 IRF5 FNDC3B FARP2 SUV39H2 KMT2C PYCR2 PHOSPHO2 POLR2D SSBP1 ESPL1 SPAG16 PGBD1
RAB11FIP3 MYO9A NDUFAF3 CDKN1B SULT6B1 ANKRD13A IFITM10 MPDU1 SENP6 TCAP PEG10 TNS1 WAC FANCI CFAP418 DHRS1 BCL2L2 CCDC127 TRMT2A PCOLCE B3GALNT2 ZNF84 SLU7 MORN2 ZFTRAF1
BIN3 TRIP13 LINS1 CA13 TUBB1 DENND5B SETD3 NOSIP YAP1 ZNF799 RFX3 TUBB3 ERMP1 TLCD4 ARHGEF37 PPAT CMAS TPRKB ZNF189 ADAT2 C11orf68 CTNNBIP1 COX19 DIXDC1 TACC1
ACADS TARS1 TFG TMCO1 MAP3K11 NAGPA TMED1 FIS1 RMP64 ADH5 OAF PRRG4 PRKAR1B EXOC8 ZNF736 SLFNL1 KAT5 GLS GSK3B KBTBD4 RPL9 MPDZ MDN1 BMPR2 TLCD3A
ELP3 PUSL1 SDC1 TNNT2 CNDP2 RBPMS ACAT1 SLC20A1 SPPL3 SLC43A2 TDRD3 NDUFA10 EIF4H ANAPC4 MSX2 ATP23 SLC9B1 NEU3 ZACN TNPO2 RTTN RFK SCNN1A DIPK2A H2AC6
SLC38A2 CASD1 ZNF704 MRPS23 SOCS5 SERTAD2 YTHDC2 IMMT ATN1 SEMA4G RASSF1 NIBAN2 TCIRG1 CHRNB2 VASH1 ATG4D DENND2B NHLRC2 NUDCD1 RHOC UBQLN1 TNRC6C INF2 NMNAT3 CHKB
NTN4 GTPBP4 ARHGAP5 KDM3A ASIC1 ZCCHC2 DENND4A MTUS1 POLE USF1 ZFHX2 FOXM1 ABL2 DYNC2I1 CENPE RCE1 ZNF75A PAQR8 SMARCD2 BICD2 DUOX1 FBXL14 TACR1 C8orf82 TRIM23
CBX7 FBXO7 TTF2 MYL12B ZNF764 SRSF5 CRTAM NSD3 STK17B ZCCHC7 DLG4 CARD19 TNK2 NCAPD2 PAK2 AHSA2P DCP1B CCDC38 SRP54 CYP4V2 AMN GMEB2 TMX3 PLAT HOXA5
ALAD CHEK1 AGER UBE2Q2 CYB5R3 HSPG2 RPS15A CCDC28B SCP2 RNF103 SLC39A13 MRPL10 SPMIP5 CTNNB1 IQSEC2 EHBP1 MARF1 SLC25A29 C1QTNF6 TBX2 PAPPA2 RAB7A FTSJ3 EPN3 POM121C
PRRT2 KMT2A FBH1 B4GALT4 COQ5 ATP5PB AKAP9 GUSB ZNF780B SCYL1 CYTH2 DPP8 SHMT1 ACRBP CFAP251 ANKRD17 GNMT MED22 ENO2 SERPINA5 PSPN PRRC2B RERE WWP2 CALB2
COPE TSG101 FRMD3 BICRA UBXN4 CDC37 KIAA0319 NAA80 SGSM3 PGBD2 ARHGEF7 ICE1 MTRFR SCAPER PSMA4 LTV1 TMEM160 PDCL3 KCNK5 AKAP8 UBXN8 TMEM64 THBS4 ANGPTL4 ZNF605
NSUN2 AHCTF1 LRCH3 MAL2 VRTN COX5A USP3 CALM1 EXD1 DYRK1A FERMT1 BCKDHA TUBA1C CFAP410 SRGAP1 ZFYVE9 PIMREG RUNDC3A MST1 ALDOA PLK1 ZBTB22 STK35 CCNB2 REEP4
PGBD4 SLC25A33 CEP135 HERC6 PABIR2 G6PC3 LRP2BP SZRD1 ETNK2 CTSW ZNF451 GLMP MCTP2 TVP23C TIMM17A DCAKD RNF225 YIF1B HIGD1B G3BP2 PODNL1 LSR TMEM33 HIGD2B ZNF212
GATD3 SLC25A42 HMGN2 AZIN2 RYK DNA2 FKTN SPC24 ITPRID1 PET117 CHMP2A ZNF418 SH3BP2 ZNF180 ECM1 CAAP1 SNX3 ARHGEF3 PLA2G4B CHMP1A ANKRD36C PITPNM2 STAM2 UBE2R2 ZNF575
FPGS ABHD8 COMMD3-BMI1 MCF2L FERMT3 SRCAP C11orf91 ARL8B RBBP9 PSMB4 GRK5 TAF10 MCM9 CLASP1 PANK4 COL26A1 KIAA0513 LIN9 PKIA ARHGAP35 TNFAIP1 DLC1 CHPT1 ZC3H18 ZNF689
TBC1D22A TPRN NOP58 AP2S1 CCDC136 LEFTY1 ZMYND11 NDUFC1 CDK5RAP1 KNTC1 TOLLIP FBXO11 SLC66A2 DEF6 C4orf46 TAS1R1 OTX1 ZNF782 NT5DC4 MAP2K1 ASPSCR1 ATP11A CRACDL MSI2 CIITA
LPXN ZNF234 FAM111A RESF1 XYLT2 MRTFA ERI3 MEA1 ATXN7L2 TMPRSS9 TBC1D16 NR6A1 PACS2 ASAP2 ZBTB18 CPSF1 MAP3K10 ZNF367 PNCK HACD2 KLHL21 RPL15 CMTR2 IL11 TSSK6
RNGTT VARS2 CAPN1 ASB13 NDUFB10 CLSTN3 FOXA2 CDK19 STK11IP TUBA1B GABARAP ENAH TMEM98 FLNB CARS1 B4GALT7 MTCL2 TCF3 FBXL2 ACOT7 MBNL3 RAPSN TUSC2 VANGL2 TCAF1
TGM1 UBE2C PRSS27 MNMIP1 ILF2 UEVLD YIPF3 PIAS2 GTF2F2 SYT7 PKM RPTOR CCDC24 MAN1A2 PDP1 EPB41L2 SLC41A3 RNF123 ANKMY1 ICE2 LSM3 TLCD3B UBTD2 AMPD2 RALGAPA1
GCN1 EXOC3 ZNF442 COPS3 NUP188 EEFSEC ATG13 LCOR SHFL TENT2 WDFY3 IFITM1 CNEP1R1 HYAL3 REST PRDX2 MCM5 MADD FASTK VAMP1 SRRT PSMA6 USP46 ENTR1 NSMCE4A
KIFC3 CRTC3 CSNK2A1 SMG7 BRMS1L SFTPC NDRG2 LRRC8D FIG4 GPATCH11 DDIT4 GSKIP THAP4 DCP2 ARID3A NR3C1 PLEKHA4 ARMH4 THAP5 MTFR1 KIAA0930 GNG4 TMC7 KAT6A HDGF
TMEM215 ZNF460 GALK1 PKIG CABYR LATS1 FAM227B TUBA8 IDUA UQCRC1 CPSF6 GCH1 NET1 SOCS6 MZT2B CDV3 PKP2 ARID1A DAXX TM7SF3 NAAA DNM2 FAM53A RPS16 PGS1
HOOK2 NECTIN3 PIK3AP1 TBC1D8 THADA TALDO1 PSMA1 TRIM73 PIBF1 ZNF236 RNF145 C3orf70 NR2C2AP CCDC34 TGFB2 SPSB3 COMMD5 GNAI2 GCA SLC30A3 GPIHBP1 AHDC1 UBE2E3 LSM11 LIG1
ZNF713 CDK5RAP3 DZIP1 MICAL2 TTLL13 ZNF354A NOP16 TMEM87B VMA22 KDM1A CASC3 AP4M1 TSEN54 MIGA1 NOP56 PFKFB2 ALDH1L1 ENO1 HNRNPUL2-BSCL2 PPCS EIF2B4 SMAD4 TRAPPC13 WDR87 YLPM1
GMPPA KDM6A SPG7 NUDT21 NAT14 MCM3AP NUTF2 RASSF6 SLC38A7 SEPTIN4 PSMB5 NT5DC2 NOXO1 VTI1A PURA ZNF74 NRSN2 OGT APLP2 CCDC180 BORA CTXN1 WASHC4 DENND1C TMEM170A
TRNP1 CAMK2A MORC2 NOL12 LRRD1 TENT4B CXorf38 PWWP2A PAM PRELID3A TECPR2 MVK CR2 TCF25 SLC4A2 PLSCR2 SYNM TSSK3 IL11RA ZNF710 SH2D5 ZNF668 RAB3IP ITM2C SRI
EPM2AIP1 AXIN2 ZNF407 PTPRU ACP2 ASCC2 HAAO TAPT1 CPEB4 LIF RPN1 RHBG ENY2 CCDC25 MKRN3 C5orf24 VCPIP1 ZFR CALML4 PARP3 NOP9 TRIB3 RSPH9 SPA17 SH3BP1
FOXJ2 DERL3 GIGYF2 SANBR BCAN URGCP GGA1 STUB1 CDC14B CCDC167 JAK3 MED30 DNAJC14 RFXANK RPS10 MSR1 THUMPD1 PHF7 WIPF2 SDCBP C19orf67 MPI CHUK MRPL55 SLC60A1
TAX1BP1 RYBP CAPNS1 TPI1 ADAM15 PPIL2 SERINC4 FOXP4 ZMYND8 RAB29 SH2D3A POLR2G HLA-DPB1 ZNF24 NPHP3 H3C1 HOXB8 ZDHHC8 ARID1B NF2 CCDC97 HOXA4 SCAMP4 LRRC9 GABRB3
TANK ACSL3 ELF2 KDM4C PLEKHM3 TMEM116 IQCC RTN4 CEP72 CARD8 INPP5B CLCN7 RNF168 XIAP BHLHE40 CLIC1 PIGA GLB1L RNF19B SUV39H1 HSPA8 LAPTM4A CNOT1 TUBD1 DRC4
YIPF4 TDG HDIP1 PMF1 CNN3 CALM2 RAB5A MIER2 TCFL5 HASPIN ZNF574 KLHDC2 APBB2 RTN3 INPP5K CMIP TGFBRAP1 SAP18 UBXN2B ZFP1 MCMDC2 C2CD3 TBX3 CHD6 RNASET2
SGF29 SURF1 SMIM29 FBXO33 RBM5 NUDT4B BRMS1 TRIM25 GEM STK36 HCN3 PLXND1 BCL2L12 RPL23A ARHGEF28 MPC1 C17orf58 CACNA1A ATP5MC1 KAT8 NDUFAF4 PRXL2B VIL1 TRIT1 PIWIL1
FAM217B HNRNPM RNF19A HMGB3 LPAR2 PTPN12 SLC16A1 WDR27 RNF144B TMED9 JKAMP PDE8A YME1L1 CALR SSB SLC35E2B WDR13 ALKBH1 MEIS3 CDK2 IAH1 TNFRSF10B SLC27A4 FBXO17 NLGN3

Transcription factor: AGO2 (argonaute RISC catalytic component 2)
